microRNA set: COX7A2L
Species: Homo sapiens
Database: miEAA, NPInter mature

microRNAs (120):
- hsa-miR-320b
- hsa-miR-19b-1-5p
- hsa-miR-302c-3p
- hsa-miR-2115-3p
- hsa-miR-543
- hsa-miR-495-3p
- hsa-miR-324-3p
- hsa-miR-181a-3p
- hsa-miR-106a-3p
- hsa-miR-148a-3p
- hsa-miR-662
- hsa-miR-410-3p
- hsa-miR-3143
- hsa-miR-497-3p
- hsa-miR-548a-5p
- hsa-miR-1271-5p
- hsa-miR-454-3p
- hsa-miR-577
- hsa-miR-629-3p
- hsa-miR-548i
- hsa-miR-132-3p
- hsa-miR-142-3p
- hsa-miR-148b-3p
- hsa-miR-519c-3p
- hsa-miR-340-3p
- hsa-miR-302d-3p
- hsa-miR-1206
- hsa-miR-20b-3p
- hsa-miR-519d-3p
- hsa-miR-553
- hsa-miR-320c
- hsa-miR-1910-5p
- hsa-miR-4262
- hsa-miR-450b-3p
- hsa-miR-219a-2-3p
- hsa-miR-4327
- hsa-miR-106b-3p
- hsa-miR-518a-3p
- hsa-miR-181b-5p
- hsa-miR-212-3p
- hsa-miR-3065-3p
- hsa-miR-548d-3p
- hsa-miR-664a-3p
- hsa-miR-630
- hsa-miR-2355-5p
- hsa-miR-3123
- hsa-miR-519b-3p
- hsa-miR-128-3p
- hsa-miR-4295
- hsa-miR-301b-3p
- hsa-miR-19a-3p
- hsa-miR-17-3p
- hsa-miR-516b-3p
- hsa-miR-561-3p
- hsa-miR-181d-5p
- hsa-miR-548h-5p
- hsa-miR-578
- hsa-miR-3666
- hsa-miR-1297
- hsa-miR-130a-3p
- hsa-miR-27b-3p
- hsa-miR-140-3p
- hsa-miR-548w
- hsa-miR-433-3p
- hsa-miR-384
- hsa-miR-3138
- hsa-miR-96-3p
- hsa-miR-20a-3p
- hsa-miR-3171
- hsa-miR-548p
- hsa-miR-181c-3p
- hsa-miR-3130-3p
- hsa-miR-202-3p
- hsa-miR-548j-5p
- hsa-miR-1323
- hsa-miR-302b-3p
- hsa-miR-27a-3p
- hsa-miR-373-3p
- hsa-miR-183-3p
- hsa-miR-644a
- hsa-miR-223-3p
- hsa-miR-580-3p
- hsa-miR-141-3p
- hsa-miR-590-3p
- hsa-miR-1236-3p
- hsa-miR-526b-3p
- hsa-miR-2113
- hsa-miR-26a-2-3p
- hsa-miR-527
- hsa-miR-498-5p
- hsa-miR-337-3p
- hsa-miR-4282
- hsa-miR-548n
- hsa-miR-431-3p
- hsa-miR-1184
- hsa-miR-139-3p
- hsa-miR-519a-3p
- hsa-miR-499a-3p
- hsa-miR-136-3p
- hsa-miR-16-1-3p
- hsa-miR-551b-3p
- hsa-miR-548c-3p
- hsa-miR-320d
- hsa-miR-505-3p
- hsa-miR-93-3p
- hsa-miR-559
- hsa-miR-301a-3p
- hsa-miR-513a-3p
- hsa-miR-130b-3p
- hsa-miR-320a-3p
- hsa-miR-152-3p
- hsa-miR-616-3p
- hsa-miR-548b-3p
- hsa-miR-32-3p
- hsa-miR-9-3p
- hsa-miR-3173-3p
- hsa-miR-548m
- hsa-miR-127-3p
- hsa-miR-26b-3p
- hsa-miR-516a-3p
